extracellular membrane-bounded organelle (GO:0065010)
Homo sapiens, miEAA, GO Annotations indirect mature

microRNAs (6):
- hsa-miR-3190-3p
- hsa-miR-3202
- hsa-miR-4493
- hsa-miR-4533
- hsa-miR-6821-5p
- hsa-miR-6853-5p
